# Glomerulosclerosis, Focal Segmental

Organism: Homo sapiens
Source: Harmonizome dataset CTD Gene-Disease Associations
Set type: disease
Association: gene-disease associations by manual literature curation
Measurement: association by literature curation

Genes (332):
PCNA, HAVCR1, FN1, GNAQ, SERPINE1, AGT, SPP1, INF2, ZMPSTE24, TGFB1, MYH10, CCN2, EDN1, MPV17, COL4A1, CD2AP, NOS2, ACTA2, MYH9, NPHS2, ACTN4, NPHS1, VEGFA, BAX, IL6,
TNF, ICAM1, BCL2, NPPB, VCAM1, PPARG, CAT, PTGS2, NPPA, IL1B, COL1A1, CASP3, RELA, CCL2, AGTR2, CYBA, NOS3, REN, TIMP1, SOD2, ACE, MMP2, NFKB1, MAPK1, AKT1,
FASLG, ATP2A2, CDKN1A, MAPK3, HMOX1, TIMP2, CXCL8, MYH7, COL3A1, CASP9, FOS, NCF1, CD36, TP53, F3, EDNRA, MPO, SOD1, ACE2, IL10, PPARA, CDKN1B, APOB, EDNRB, EIF4EBP1,
APOA1, NOX4, MMP9, CASP8, NFKBIA, IFNG, BCL2L1, PPARD, DDIT3, MAPK9, IL4, NFE2L2, AGTR1, CYBB, ABCC2, AQP2, MAPK8, CYCS, ANGPT1, FAS, VIM, IL2, MYC, SLC12A3, IGF1,
CAV1, UCP2, JUN, CCND1, TJP1, SPARC, NR3C1, PARP1, HSPA5, ALB, FSHB, HIF1A, EGR1, IL1A, APOE, CYP3A4, CLU, SLC22A2, GSK3B, CTNNB1, GSTP1, CCND2, HSPE1, FABP4, OLR1,
MYH6, NOS1, NPR1, CDK2, ABCB11, APP, PRKCA, HSD11B2, EPO, KLF5, ANXA2, THBS1, POMC, CCL5, PLAT, BAD, SERPINH1, TLR4, NCF2, HPSE, LEP, NR3C2, CYP1A1, TPI1, SELE,
TNC, BIRC5, PPARGC1A, HGF, LCN2, FOXO1, HSPB1, GPT, CITED2, GSR, LHB, CD44, POSTN, HPGD, NQO1, RB1, PRKCD, ALAS1, AVP, CEBPA, CSF2, VCAN, LAMC2, HSPD1, KDR,
STAT3, HSPA9, INS, PLA2G4A, GPX1, CASP6, TIMP3, MKI67, SMAD3, ABCB1, KNG1, JUNB, SMAD7, NME1, SLC22A9, IL5, PECAM1, IL18, CXCL1, BDKRB2, MME, IRS1, DNMT1, XDH, ITGAM,
CCND3, TFRC, PTH1R, THBD, IL1RN, SLC2A4, GPX3, ADIPOQ, STAR, SNCA, ABCG2, PLN, XBP1, ENO1, CDH1, TAC1, CTSB, LEPR, MAPT, ATP1A1, CYP11B2, ID2, EPAS1, CPT1A, C3,
CKB, BID, CREM, GCG, GSTM1, ATF2, CTSD, MGP, RPS6KB1, NR1H3, COL1A2, SLC22A1, ROCK1, IL12B, INSR, PLAU, MAPK14, MBP, PSMB9, SLC16A1, BACE1, CASP12, GNAS, DUSP10, SLC22A6,
LIPE, ADRB2, IGFBP3, MTOR, ABCA1, PPP1R12A, LDLR, IGFBP5, LOX, CYP2E1, PKP4, RPS6, PDGFRB, SLC2A1, ACAT1, CALR, TGFBR2, CDKN2A, HSPA8, MMP1, TNFSF11, RGS2, APOC3, EGFR, CAPN1,
G6PD, NRF1, BCAT2, ABCC3, ACHE, BMP7, CYP1A2, SLC7A11, GADD45A, STIP1, DES, RRM2, SLC12A1, NUDT4, CCNB2, MGST1, ODC1, UCP1, CYP1B1, CYP3A5, NPY, TGFB2, PTHLH, SLC22A7, IGFBP4,
CDK4, HSP90B1, MAOA, BSCL2, TH, EZR, AKR1A1, HSPA1A, LDHB, TOMM20, CYC1, PCOLCE, RPS6KA2, SGK1, POR, MYLK, MMP13, NFATC3, ALDH9A1, VGF, ERN1, PMP22, CCNE1, IL12A, DLC1,
HSDL2, DPP4, PTGS1, MGMT, GSTM3, HMGCS1, EGF

Link: http://ctdbase.org/detail.go?type=disease&acc=MESH:D005923
